Set: beckwith-wiedemann syndrome
Species: Homo sapiens
Database: Harmonizome dataset DISEASES Text-mining Gene-Disease Association Evidence Scores
Description: A syndrome characterized by overgrowth (macrosomia), an increased risk of childhood cancer and congenital malformations. (Human Disease Ontology, DOID_5572)
Set type: disease
Association: gene-disease associations from automated text-mining of biomedical literature
Measurement: association by text-mining

Genes (108):
- CDKN1C (cyclin dependent kinase inhibitor 1C)
- IGF2 (insulin like growth factor 2)
- DYNC1I2 (dynein cytoplasmic 1 intermediate chain 2)
- KCNQ1 (potassium voltage-gated channel subfamily Q member 1)
- NAP1L4 (nucleosome assembly protein 1 like 4)
- PHLDA2 (pleckstrin homology like domain family A member 2)
- CTCF (CCCTC-binding factor)
- TGM1 (transglutaminase 1)
- TSSC4 (tumor suppressing subtransferable candidate 4)
- ASCL2 (achaete-scute family bHLH transcription factor 2)
- WDR20 (WD repeat domain 20)
- SNRPN (small nuclear ribonucleoprotein polypeptide N)
- GRB10 (growth factor receptor bound protein 10)
- ZNF214 (zinc finger protein 214)
- ZFP57 (ZFP57 zinc finger protein)
- ZNF215 (zinc finger protein 215)
- TSPAN32 (tetraspanin 32)
- CAPRIN2 (caprin family member 2)
- PEG3 (paternally expressed 3)
- IGF2R (insulin like growth factor 2 receptor)
- ABCC8 (ATP binding cassette subfamily C member 8)
- PLAGL1 (PLAG1 like zinc finger 1)
- C11orf21 (chromosome 11 open reading frame 21)
- NLRP2 (NLR family pyrin domain containing 2)
- ZNF143 (zinc finger protein 143)
- IGF2-AS (IGF2 antisense RNA)
- WT1 (WT1 transcription factor)
- ZNF708 (zinc finger protein 708)
- ZNF138 (zinc finger protein 138)
- LATS1 (large tumor suppressor kinase 1)
- DOK6 (docking protein 6)
- NLRP7 (NLR family pyrin domain containing 7)
- ZBTB35 (zinc finger and BTB domain containing 35)
- GNAS (GNAS complex locus)
- DNMT3L (DNA methyltransferase 3 like)
- PTER (phosphotriesterase related)
- SNU13 (small nuclear ribonucleoprotein 13)
- DLK1 (delta like non-canonical Notch ligand 1)
- KCNJ11 (potassium inwardly rectifying channel subfamily J member 11)
- RNF167 (ring finger protein 167)
- ZNF132 (zinc finger protein 132)
- TBL1X (transducin beta like 1 X-linked)
- SGCE (sarcoglycan epsilon)
- HADH (hydroxyacyl-CoA dehydrogenase)
- SLC67A1 (solute carrier family 67 member 1)
- TBL1Y (transducin beta like 1 Y-linked)
- SLC16A1 (solute carrier family 16 member 1)
- ZNF133 (zinc finger protein 133)
- PHLDA1 (pleckstrin homology like domain family A member 1)
- KHDC3L (KH domain containing 3 like, subcortical maternal complex member)
- LMO1 (LIM domain only 1)
- GPC3 (glypican 3)
- TRPM1 (transient receptor potential cation channel subfamily M member 1)
- SAMSN1 (SAM domain, SH3 domain and nuclear localization signals 1)
- GPC4 (glypican 4)
- AFP (alpha fetoprotein)
- INS (insulin)
- STOX1 (storkhead box 1)
- PAX7 (paired box 7)
- ZNF222 (zinc finger protein 222)
- CBX3 (chromobox 3)
- TNNT3 (troponin T3, fast skeletal type)
- GCK (glucokinase)
- GCM1 (GCM transcription factor 1)
- ZNF148 (zinc finger protein 148)
- MYOD1 (myogenic differentiation 1)
- TRPM5 (transient receptor potential cation channel subfamily M member 5)
- GET1 (guided entry of tail-anchored proteins factor 1)
- RASGRF1 (Ras protein specific guanine nucleotide releasing factor 1)
- CIB1 (calcium and integrin binding 1)
- AK6 (adenylate kinase 6)
- TBX20 (T-box transcription factor 20)
- WEE1 (WEE1 G2 checkpoint kinase)
- TH (tyrosine hydroxylase)
- NNAT (neuronatin)
- ACP2 (acid phosphatase 2, lysosomal)
- CD81 (CD81 molecule)
- FSHB (follicle stimulating hormone subunit beta)
- DNMT1 (DNA methyltransferase 1)
- SPTBN1 (spectrin beta, non-erythrocytic 1)
- CTSS (cathepsin S)
- UBR1 (ubiquitin protein ligase E3 component n-recognin 1)
- HBB (hemoglobin subunit beta)
- RRM1 (ribonucleotide reductase catalytic subunit M1)
- CTCFL (CCCTC-binding factor like)
- TPH1 (tryptophan hydroxylase 1)
- TUB (TUB bipartite transcription factor)
- LIMK1 (LIM domain kinase 1)
- ACADS (acyl-CoA dehydrogenase short chain)
- HRAS (HRas proto-oncogene, GTPase)
- LDHA (lactate dehydrogenase A)
- SMPD1 (sphingomyelin phosphodiesterase 1)
- HBD (hemoglobin subunit delta)
- PLAG1 (PLAG1 zinc finger)
- INSR (insulin receptor)
- GLUD1 (glutamate dehydrogenase 1)
- CDKN1A (cyclin dependent kinase inhibitor 1A)
- IGF1R (insulin like growth factor 1 receptor)
- FGR (FGR proto-oncogene, Src family tyrosine kinase)
- RPL26 (ribosomal protein L26)
- STIM1 (stromal interaction molecule 1)
- ZKSCAN7 (zinc finger with KRAB and SCAN domains 7)
- CALCA (calcitonin related polypeptide alpha)
- CD151 (CD151 molecule (Raph blood group))
- TFPI2 (tissue factor pathway inhibitor 2)
- TCF4 (transcription factor 4)
- CTNNB1 (catenin beta 1)
- UBE2H (ubiquitin conjugating enzyme E2 H)
